Organism: Mus musculus
Source: miEAA, miRPathDB GO Biological process mature

microRNAs (1):
- mmu-miR-1949

microRNA set: axon guidance
